Organism: Danio rerio
Source: Gene Ontology annotations
Aspect: cellular component
Evidence codes: IBA biological aspect of ancestor; IEA electronic annotation; ISS sequence or structural similarity

Genes annotated directly (4):
- mphosph10: part of, IEA
- nhp2: part of, ISS
- lsm6 (LSM6 homolog, U6 small nuclear RNA and mRNA degradation associated): part of, IBA
- naf1 (nuclear assembly factor 1 homolog (S. cerevisiae)): part of, IEA; IBA

Further genes annotated to more specific terms (9):
dkc1, gar1, nop10, pop1, pop5, rmp64, rpp25a, rpp25b, rpp38

GO term: sno(s)RNA-containing ribonucleoprotein complex
A ribonucleoprotein complex that contains an RNA molecule of the snoRNA family and associated proteins. Many are involved in a step of processing of rRNA molecules: cleavage, 2'-O-methylation, or pseudouridylation, but other RNA types can be targets as well. The majority fall into one of two classes, box C/D type or box H/ACA type, which are conserved across eukaryotes and archaea. Other members include the telomerase RNA and the ribonuclease MRP RNA.
Identifier: GO:0005732
Parent terms: is a ribonucleoprotein complex
Child terms with annotated genes: ribonuclease MRP complex (6); box H/ACA RNP complex (4)
